PPP2CA
Homo sapiens, Harmonizome dataset KEA Substrates of Kinases

protein phosphatase 2, catalytic subunit, alpha isozyme. This gene encodes the phosphatase 2A catalytic subunit. Protein phosphatase 2A is one of the four major Ser/Thr phosphatases, and it is implicated in the negative control of cell growth and division. It consists of a common heteromeric core enzyme, which is composed of a catalytic subunit and a constant regulatory subunit, that associates with a variety of regulatory subunits. This gene encodes an alpha isoform of the catalytic subunit. [provided by RefSeq, Jul 2008] (NCBI Entrez Gene Database, 5515)

Link: http://www.ncbi.nlm.nih.gov/gene/5515
Set type: kinase
Association: substrate-kinase associations from low-throughput or high-throughput phosphoproteomics data
Measurement: association by data aggregation

Genes (12):
- PTPRC (protein tyrosine phosphatase receptor type C)
- CSNK1E (casein kinase 1 epsilon)
- PPP1R14A (protein phosphatase 1 regulatory inhibitor subunit 14A)
- PRKAA2 (protein kinase AMP-activated catalytic subunit alpha 2)
- PDPK1 (3-phosphoinositide dependent protein kinase 1)
- PRKAA1 (protein kinase AMP-activated catalytic subunit alpha 1)
- AKT1 (AKT serine/threonine kinase 1)
- ATM (ATM serine/threonine kinase)
- MAP3K1 (mitogen-activated protein kinase kinase kinase 1)
- CHEK1 (checkpoint kinase 1)
- SPHK1 (sphingosine kinase 1)
- PDK1 (pyruvate dehydrogenase kinase 1)
